# chylomicron retention disease

Organism: Homo sapiens
Source: Rat Genome Database disease ontology annotations
Evidence codes: EXP inferred from experiment; IAGP association of genotype and phenotype; ISS sequence or structural similarity

A lipid metabolism disorder characterized by malnutrition, failure to thrive, growth failure, vitamin E deficiency and the absence of chylomicrons and apolipoprotein B48 post-prandially. It has an autosomal recessive inheritance pattern and has material basis in mutations in the SAR1B gene on chromosome 5q31.1.

Genes annotated directly (3):
- DCDC2 (doublecortin domain containing 2): IAGP from ClinVar PMID:25741868
- PITPNA (phosphatidylinositol transfer protein alpha): ISS from MouseDO
- SAR1B (secretion associated Ras related GTPase 1B): EXP from CTD; IAGP from ClinVar; IAGP from OMIM; 4 more

Identifier: DOID:0060357
Synonyms: ANDD; Anderson disease; Anderson syndrome; CMRD; hypobetalipoproteinemia with accumulation of apolipoprotein B-like protein in intestinal cells; lipid transport defect of intestine
Parent terms: is a hypobetalipoproteinemia; is a Malabsorption Syndromes
